# forelimb (part 3 of 3)

Organism: Mus musculus
Source: Alliance of Genome Resources curated wild-type expression
Aspect: anatomical structure
Further genes annotated only to more specific terms: 1307

Genes expressed here, continued:
- Pcsk6: (TS23, RNA in situ) PMID:16829211
- Pcx: (TS22, RNA in situ) PMID:14681479
- Pcyox1: (TS22, RNA in situ) PMID:14681479
- Pcyt1a: (TS22, RNA in situ) PMID:14681479
- Pcyt2: (TS22, RNA in situ) PMID:14681479
- Pde1a: (TS22, RNA in situ) PMID:14681479
- Pde1b: (TS22, RNA in situ) PMID:17953485; (TS22, RNA in situ) PMID:14681479
- Pde1c (phosphodiesterase 1C): (TS22, RNA in situ) PMID:14681479; (TS22, RNA in situ) PMID:17953485
- Pde2a: (TS22, RNA in situ) PMID:14681479
- Pde3a: (TS20, RNA in situ) PMID:25961942; (TS22, RNA in situ) PMID:14681479; 1 more
- Pde3b (phosphodiesterase 3B, cGMP-inhibited): (TS22, RNA in situ) PMID:14681479
- Pde4a: (TS22, RNA in situ) PMID:14681479
- Pde4b: (TS22, RNA in situ) PMID:14681479
- Pde4d: (TS22, RNA in situ) PMID:14681479
- Pde4dip: (TS22, RNA in situ) PMID:14681479
- Pde5a (phosphodiesterase 5A, cGMP-specific): (TS22, RNA in situ) PMID:14681479
- Pde6d: (TS22, RNA in situ) PMID:14681479
- Pde7a: (TS22, RNA in situ) PMID:14681479
- Pde8a: (TS22, RNA in situ) PMID:14681479; (TS23, RNA in situ) PMID:16829211
- Pde8b: (TS22, RNA in situ) PMID:14681479
- Pde9a: (TS22, RNA in situ) PMID:14681479
- Pdgfa: (TS22, RNA in situ) PMID:1451656
- Pdgfra: (TS22, RNA in situ) PMID:1451656; (TS22, RNA in situ) PMID:14681479
- Pdha1: (TS22, RNA in situ) PMID:14681479
- Pdhb: (TS22, RNA in situ) PMID:14681479
- Pdhx: (TS22, RNA in situ) PMID:14681479
- Pdk1: (TS22, RNA in situ) PMID:14681479
- Pdk3: (TS22, RNA in situ) PMID:14681479
- Pds5a: (TS22, RNA in situ) PMID:14681479
- Pds5b: (TS22, RNA in situ) PMID:14681479
- Pdxk (pyridoxal (pyridoxine, vitamin B6) kinase): (TS22, RNA in situ) PMID:14681479
- Pdxp: (TS22, RNA in situ) PMID:14681479
- Pecam1 (platelet/endothelial cell adhesion molecule 1): (TS21, immunohistochemistry) PMID:33575260
- Penk (preproenkephalin): (TS22, RNA in situ) PMID:14681479
- Per2: (TS22, RNA in situ) PMID:14681479
- Pex14: (TS22, RNA in situ) PMID:14681479
- Pfkfb3: (TS22, RNA in situ) PMID:14681479
- Pfkl: (TS22, RNA in situ) PMID:14681479
- Pfkm: (TS22, RNA in situ) PMID:14681479
- Pfkp: (TS22, RNA in situ) PMID:14681479
- Pgam1: (TS22, RNA in situ) PMID:14681479
- Pgam2: (TS22, RNA in situ) PMID:14681479
- Pgk1: (TS22, RNA in situ) PMID:14681479
- Pgrmc1: (TS22, RNA in situ) PMID:14681479
- Phc1: (TS22, RNA in situ) PMID:14681479
- Phex (phosphate regulating endopeptidase homolog, X-linked): (TS23, RNA in situ) PMID:21267068
- Phf2: (TS22, RNA in situ) PMID:14681479
- Phgdh: (TS22, RNA in situ) PMID:14681479
- Phospho1: (TS22, RNA in situ) PMID:14681479
- Phox2a: (TS22, RNA in situ) PMID:14681479
- Phpt1: (TS22, RNA in situ) PMID:14681479
- Pias4: (TS20, RNA in situ) PMID:10854042
- Piezo1 (piezo-type mechanosensitive ion channel component 1): (TS22, immunohistochemistry) PMID:36574677
- Piezo2: (TS22, immunohistochemistry) PMID:36574677
- Pigk: (TS22, RNA in situ) PMID:14681479
- Pigv: (TS22, RNA in situ) PMID:14681479
- Pik3c2b: (TS22, RNA in situ) PMID:14681479
- Pik3c3: (TS22, RNA in situ) PMID:14681479
- Pikfyve: (TS22, RNA in situ) PMID:14681479
- Pimreg: (TS21, RNA in situ) PMID:19383357; (TS22, RNA in situ) PMID:19383357; 1 more
- Pip4k2a: (TS22, RNA in situ) PMID:14681479
- Pip5k1a: (TS22, RNA in situ) PMID:14681479
- Pisd: (TS22, RNA in situ) PMID:14681479
- Pitx1: (TS22, RNA in situ) PMID:14681479
- Pitx2: (TS20, knock-in reporter) PMID:17166778; (TS22, RNA in situ) PMID:14681479
- Pitx3: (TS22, RNA in situ) PMID:14681479
- Pkia: (TS22, RNA in situ) PMID:14681479
- Pklr: (TS22, RNA in situ) PMID:14681479
- Pkm: (TS22, RNA in situ) PMID:14681479
- Pla2g12a: (TS22, RNA in situ) PMID:14681479
- Pla2g2e (phospholipase A2, group IIE): (TS22, RT-PCR) PMID:16894625
- Pla2g2f: (TS22, RNA in situ) PMID:14681479
- Pla2g3 (phospholipase A2, group III): (TS22, RNA in situ) PMID:14681479
- Pla2g4a: (TS22, RNA in situ) PMID:14681479
- Pla2g4e: (TS22, RNA in situ) PMID:14681479
- Plagl1: (TS20, RNA in situ) PMID:11578877
- Plau: (TS22, RNA in situ) PMID:14681479
- Plcb1: (TS22, RNA in situ) PMID:14681479
- Plcb3: (TS22, RNA in situ) PMID:14681479
- Plcb4: (TS22, RNA in situ) PMID:14681479
- Plcd1: (TS22, RNA in situ) PMID:14681479
- Plcd3: (TS22, RNA in situ) PMID:14681479
- Plcg1: (TS22, RNA in situ) PMID:14681479
- Plcg2: (TS22, RNA in situ) PMID:14681479
- Plcl2: (TS22, RNA in situ) PMID:14681479
- Plcxd2 (phosphatidylinositol-specific phospholipase C, X domain containing 2): (TS22, RNA in situ) PMID:14681479
- Plcz1: (TS22, RNA in situ) PMID:14681479
- Pld1: (TS22, RNA in situ) PMID:14681479
- Pld3: (TS22, RNA in situ) PMID:14681479
- Plk2: (TS22, RNA in situ) PMID:14681479
- Pln: (TS22, RNA in situ) PMID:14681479
- Plod1: (TS22, RNA in situ) PMID:14681479
- Plod2: (TS22, RNA in situ) PMID:14681479
- Plp1: (TS22, RNA in situ) PMID:14681479
- Plpp1: (TS22, RNA in situ) PMID:14681479
- Plpp3: (TS22, RNA in situ) PMID:14681479
- Plxna3: (TS22, RNA in situ) PMID:14681479
- Plxnb1: (TS22, RNA in situ) PMID:14681479
- Pmaip1: (TS20, RT-PCR) PMID:16059910
- Pmel: (TS22, RNA in situ) PMID:14681479
- Pmm1: (TS22, RNA in situ) PMID:14681479
- Pnck: (TS22, RNA in situ) PMID:14681479; (TS22, RNA in situ) PMID:17953485
- Pnliprp1: (TS22, RNA in situ) PMID:14681479
- Pnpo: (TS22, RNA in situ) PMID:14681479
- Pnrc1 (proline-rich nuclear receptor coactivator 1): (TS22, RNA in situ) PMID:14681479
- Pofut2: (TS22, RNA in situ) PMID:14681479
- Pola2: (TS22, RNA in situ) PMID:14681479
- Pold1: (TS22, RNA in situ) PMID:14681479
- Pold3: (TS22, RNA in situ) PMID:14681479
- Polr1b: (TS22, RNA in situ) PMID:14681479
- Polr2b: (TS22, RNA in situ) PMID:14681479
- Polr2d: (TS22, RNA in situ) PMID:14681479
- Polr2h: (TS22, RNA in situ) PMID:14681479
- Polr2i: (TS22, RNA in situ) PMID:14681479
- Polr2j: (TS22, RNA in situ) PMID:14681479
- Polr2l: (TS22, RNA in situ) PMID:14681479
- Polr3d: (TS22, RNA in situ) PMID:14681479
- Polr3h: (TS22, RNA in situ) PMID:14681479
- Por: (TS22, RNA in situ) PMID:14681479
- Postn (periostin, osteoblast specific factor): (TS24, immunohistochemistry) PMID:18040074
- Pou3f1: (TS22, RNA in situ) PMID:14681479
- Pou3f2: (TS22, RNA in situ) PMID:14681479
- Pou3f3: (TS22, RNA in situ) PMID:14681479
- Ppa1: (TS22, RNA in situ) PMID:14681479; (TS23, RNA in situ) PMID:21267068
- Ppox: (TS22, RNA in situ) PMID:14681479
- Ppp2ca (protein phosphatase 2 (formerly 2A), catalytic subunit, alpha isoform): (TS22, RNA in situ) PMID:14681479
- Ppp2r1a (protein phosphatase 2, regulatory subunit A, alpha): (TS22, RNA in situ) PMID:14681479
- Ppt1: (TS22, RNA in situ) PMID:14681479
- Prdm1: (TS20, knock-in reporter) PMID:22987638
- Prdx1: (TS22, RNA in situ) PMID:14681479
- Prdx2: (TS22, RNA in situ) PMID:14681479
- Prdx3: (TS22, RNA in situ) PMID:14681479
- Prelp (proline arginine-rich end leucine-rich repeat): (TS25, immunohistochemistry) PMID:11731272; (TS25, RNA in situ) PMID:11731272
- Prim2: (TS22, RNA in situ) PMID:14681479
- Prkaca: (TS22, RNA in situ) PMID:14681479
- Prkar1b: (TS22, RNA in situ) PMID:14681479
- Prkcz: (TS22, RNA in situ) PMID:14681479
- Prmt2: (TS22, RNA in situ) PMID:14681479
- Prodh2: (TS22, RNA in situ) PMID:14681479
- Prpf40a: (TS22, RNA in situ) PMID:14681479
- Prr5l: (TS23, RNA in situ) PMID:16829211
- Prrc2c: (TS28, RT-PCR) PMID:34092116
- Prrx1 (paired related homeobox 1): (TS22, immunohistochemistry) PMID:11747080; (TS20, northern) PMID:16169709; 9 more
- Prrx2: (TS24, RT-PCR) PMID:12713735; (TS20, RNA in situ) PMID:11520673; 2 more
- Prune2: (TS22, RNA in situ) PMID:14681479
- Psap: (TS22, RNA in situ) PMID:14681479
- Psat1: (TS22, RNA in situ) PMID:14681479
- Psmc3: (TS22, RNA in situ) PMID:14681479
- Ptbp2 (polypyrimidine tract binding protein 2): (TS22, RNA in situ) PMID:14681479
- Ptch1 (patched 1): (TS20, RNA in situ) PMID:14597572
- Ptdss1: (TS22, RNA in situ) PMID:14681479
- Pten: (TS22, RNA in situ) PMID:14681479
- Ptgds: (TS22, RNA in situ) PMID:14681479
- Ptges: (TS22, RNA in situ) PMID:14681479
- Ptgis: (TS22, RNA in situ) PMID:14681479
- Ptgs1: (TS22, RNA in situ) PMID:14681479
- Pth1r: (TS23, RNA in situ) PMID:16829211
- Ptk7: (TS20, RNA in situ) PMID:15019986
- Ptn: (TS20, RNA in situ) PMID:19833155
- Ptprd: (TS22, RNA in situ) PMID:14681479
- Ptprg (protein tyrosine phosphatase receptor type G): (TS20, knock-in reporter) PMID:16782895
- Ptprm: (TS22, RNA in situ) PMID:14681479
- Ptprt: (TS22, RNA in situ) PMID:17953485; (TS22, RNA in situ) PMID:14681479
- Ptprz1: (TS23, RNA in situ) PMID:16829211
- Pttg1ip: (TS22, RNA in situ) PMID:14681479
- Pura: (TS22, RNA in situ) PMID:14681479
- Pvalb: (TS22, RNA in situ) PMID:14681479
- Pycr1: (TS22, RNA in situ) PMID:14681479
- Pycr2: (TS22, RNA in situ) PMID:14681479
- Qpct: (TS22, RNA in situ) PMID:14681479
- Qrfprl: (TS22, RNA in situ) PMID:14681479
- Rab28: (TS21, RNA in situ) PMID:31169497; (TS20, RNA in situ) PMID:31169497
- Rad21: (TS22, RNA in situ) PMID:14681479
- Rapsn: (TS23, RNA in situ) PMID:21267068
- Rara: (TS22, RNA in situ) PMID:2556642; (TS22, RNA in situ) PMID:14681479; 1 more
- Rarb: (TS22, RNase protection) PMID:1334737; (TS21, RNA in situ) PMID:25861444
- Rarg: (TS20, RNA in situ) PMID:20043900; (TS22, RNase protection) PMID:1334737
- Rars1: (TS22, RNA in situ) PMID:14681479
- Rasa3: (TS23, RNA in situ) PMID:16829211
- Rbm11 (RNA binding motif protein 11): (TS22, RNA in situ) PMID:14681479
- Rbp1: (TS22, RNase protection) PMID:1334737; (TS23, RNA in situ) PMID:21267068
- Rcan1: (TS22, RNA in situ) PMID:14681479
- Rdh10: (TS22, RNA in situ) PMID:14681479; (TS20, RT-PCR) PMID:16059910; 2 more
- Rdh13: (TS22, RNA in situ) PMID:14681479
- Rec8: (TS22, RNA in situ) PMID:14681479
- Rela: (TS21, immunohistochemistry) PMID:15923614
- Rfx2: (TS20, knock-in reporter) PMID:26248850
- Rfx7: (TS22, RNA in situ) PMID:14681479
- Rnaset2a: (TS22, RNA in situ) PMID:14681479
- Rnaset2b: (TS22, RNA in situ) PMID:14681479
- Rnf10: (TS20, knock-in reporter) PMID:24194600
- Rnf11: (TS22, RNA in situ) PMID:14681479
- Rnf128: (TS22, RNA in situ) PMID:14681479
- Rnf149: (TS22, RNA in situ) PMID:14681479
- Rnu11: (TS20, RNA in situ) PMID:25492806
- Rnu12: (TS20, RNA in situ) PMID:25492806
- Rnu4atac: (TS20, RNA in situ) PMID:25492806
- Rnu6atac: (TS20, RNA in situ) PMID:25492806
- Ror1: (TS22, RNA in situ) PMID:14681479
- Ror2 (receptor tyrosine kinase-like orphan receptor 2): (TS20, RNA in situ) PMID:14745966; (TS22, RNA in situ) PMID:14745966
- Rora: (TS22, RNA in situ) PMID:14681479; (TS22, RNA in situ) PMID:17953485
- Rpl39l: (TS23, RNA in situ) PMID:16829211
- Rpn1: (TS22, RNA in situ) PMID:14681479
- Rpn2: (TS22, RNA in situ) PMID:14681479
- Rpp14: (TS22, RNA in situ) PMID:14681479
- Rpp25: (TS22, RNA in situ) PMID:14681479
- Rps6: (TS20, western) PMID:24948603
- Rps6ka2: (TS22, RNA in situ) PMID:14681479
- Rptor: (TS20, western) PMID:24948603
- Rrm1: (TS22, RNA in situ) PMID:14681479
- Rrm2: (TS22, RNA in situ) PMID:14681479
- Rspo1 (R-spondin 1): (TS20, RNA in situ) PMID:14732490
- Rspo3: (TS20, knock-in reporter) PMID:16963017
- Rspry1: (TS20, RT-PCR) PMID:26365341; (TS22, RT-PCR) PMID:26365341; 6 more
- Runx1: (TS22, RNA in situ) PMID:14681479
- Runx1t1: (TS22, RNA in situ) PMID:14681479
- Runx2: (TS20, RT-PCR) PMID:18470945; (TS22, RNA in situ) PMID:14681479
- Runx3: (TS22, RNA in situ) PMID:14681479
- Rxrg: (TS22, RNA in situ) PMID:14681479
- Ryk: (TS22, RNA in situ) PMID:14681479
- S100a10: (TS22, RNA in situ) PMID:14681479
- S100a4: (TS23, RNA in situ) PMID:16829211
- S1pr1: (TS20, RNA in situ) PMID:18924241
- S1pr2: (TS20, RNA in situ) PMID:18924241
- S1pr3: (TS20, RNA in situ) PMID:18924241
- Sall1: (TS21, RNA in situ) PMID:11404093
- Sars2: (TS22, RNA in situ) PMID:14681479
- Sat1: (TS22, RNA in situ) PMID:14681479
- Satb1: (TS22, RNA in situ) PMID:14681479
- Satb2: (TS23, RNA in situ) PMID:16829211
- Sbk1: (TS22, RNA in situ) PMID:14681479
- Scaf4 (SR-related CTD-associated factor 4): (TS22, RNA in situ) PMID:14681479
- Scd1: (TS23, RNA in situ) PMID:16829211
- Scd2 (stearoyl-Coenzyme A desaturase 2): (TS22, RNA in situ) PMID:14681479
- Scg2: (TS22, RNA in situ) PMID:14681479
- Scx: (TS20, RNA in situ) PMID:19384958; (TS22, RNA in situ) PMID:19384958
- Sdha: (TS22, RNA in situ) PMID:14681479
- Sdhb: (TS22, RNA in situ) PMID:14681479
- Sdhc: (TS22, RNA in situ) PMID:14681479
- Sdhd: (TS22, RNA in situ) PMID:14681479
- Sec11a (SEC11 homolog A, signal peptidase complex subunit): (TS22, RNA in situ) PMID:14681479
- Selenop: (TS20, RNA in situ) PMID:18956332
- Sem1 (SEM1, 26S proteasome complex subunit): (TS22, RNA in situ) PMID:14681479
- Sema3a: (TS20, knock-in reporter) PMID:9331345; (TS22, RNA in situ) PMID:14681479; 2 more
- Sema3c (sema domain, immunoglobulin domain (Ig), short basic domain, secreted, (semaphorin) 3C): (TS22, RNA in situ) PMID:14681479
- Sema5a: (TS22, RNA in situ) PMID:14681479; (TS21, RNA in situ) PMID:8817451
- Sema7a: (TS22, RNA in situ) PMID:14681479
- Sepsecs: (TS22, RNA in situ) PMID:14681479
- Septin2: (TS20, RT-PCR) PMID:16059910
- Septin5: (TS20, knock-in reporter) PMID:24194600; (TS22, RNA in situ) PMID:14681479
- Septin7: (TS22, RNA in situ) PMID:14681479
- Serpine2: (TS24, RT-PCR) PMID:12713735
- Serpinf1: (TS22, RNA in situ) PMID:14681479
- Sertad4b: (TS22, RNA in situ) PMID:14681479
- Setd5: (TS22, RNA in situ) PMID:14681479
- Setmar: (TS22, RNA in situ) PMID:14681479
- Sfn (stratifin): (TS22, RNA in situ) PMID:14681479
- Sfrp1: (TS22, RNA in situ) PMID:14681479
- Sfrp2: (TS22, RT-PCR) PMID:18729207; (TS22, RNA in situ) PMID:14681479
- Sfrp4: (TS22, RNA in situ) PMID:14681479
- Sgk1: (TS22, RT-PCR) PMID:15944189; (TS20, RT-PCR) PMID:15944189; 1 more
- Sgk3: (TS22, RNA in situ) PMID:14681479
- Sgms1: (TS22, RNA in situ) PMID:14681479
- Sgo1: (TS22, RNA in situ) PMID:14681479
- Sh3bgr: (TS22, RNA in situ) PMID:14681479
- Shh: (TS21, RNA in situ) PMID:9073443; (TS22, RNA in situ) PMID:14681479; 2 more
- Shisa4: (TS22, RNA in situ) PMID:17481602; (TS22, knock-in reporter) PMID:17481602
- Shox2: (TS21, RNA in situ) PMID:24347445; (TS20, RT-PCR) PMID:15944189; 7 more
- Siah1b (siah E3 ubiquitin protein ligase 1B): (TS22, RNA in situ) PMID:14681479
- Sik1: (TS22, RNA in situ) PMID:14681479
- Sim2: (TS22, RNA in situ) PMID:14681479
- Six1: (TS20, RNA in situ) PMID:7720577; (TS20, knock-in reporter) PMID:12834866
- Six2: (TS22, RNA in situ) PMID:14681479; (TS21, immunohistochemistry) PMID:9551859
- Six5: (TS22, RNA in situ) PMID:14681479
- Slc13a1: (TS22, RNA in situ) PMID:14681479
- Slc13a5: (TS23, RNA in situ) PMID:16829211
- Slc14a1 (solute carrier family 14 (urea transporter), member 1): (TS22, RNA in situ) PMID:14681479
- Slc18a2: (TS22, RNA in situ) PMID:14681479
- Slc19a1: (TS22, RNA in situ) PMID:14681479
- Slc22a17: (TS22, RNA in situ) PMID:14681479
- Slc25a21 (solute carrier family 25 (mitochondrial oxodicarboxylate carrier), member 21): (TS22, RNA in situ) PMID:14681479
- Slc25a3: (TS22, RNA in situ) PMID:14681479
- Slc26a7: (TS22, RNA in situ) PMID:14681479
- Slc27a1: (TS22, RNA in situ) PMID:14681479
- Slc27a3: (TS22, RNA in situ) PMID:14681479
- Slc27a6: (TS22, RNA in situ) PMID:14681479
- Slc32a1: (TS22, RNA in situ) PMID:14681479
- Slc35f2: (TS22, RNA in situ) PMID:14681479
- Slc38a10 (solute carrier family 38, member 10): (TS22, RNA in situ) PMID:14681479
- Slc38a7: (TS22, RNA in situ) PMID:14681479
- Slc39a12: (TS22, RNA in situ) PMID:14681479
- Slc3a1: (TS22, RNA in situ) PMID:14681479
- Slc45a3: (TS22, RNA in situ) PMID:14681479
- Slc5a3: (TS22, RNA in situ) PMID:14681479
- Slc6a8: (TS22, RNA in situ) PMID:14681479
- Slc8a1: (TS22, RNA in situ) PMID:14681479
- Slc9a8: (TS22, RNA in situ) PMID:14681479
- Slco4c1: (TS22, RNA in situ) PMID:14681479
- Slit2: (TS22, RNA in situ) PMID:14681479
- Slit3: (TS21, RNA in situ) PMID:10433822
- Smad1: (TS22, RNA in situ) PMID:14681479
- Smarcad1: (TS20, RNA in situ) PMID:1283314
- Smc1a: (TS22, RNA in situ) PMID:14681479
- Smc2: (TS22, RNA in situ) PMID:14681479
- Smc3: (TS22, RNA in situ) PMID:14681479
- Smc4: (TS22, RNA in situ) PMID:14681479
- Smim11: (TS22, RNA in situ) PMID:14681479
- Smoc2: (TS20, RNA in situ) PMID:17989364
- Smpd1: (TS22, RNA in situ) PMID:14681479
- Smpd2: (TS22, RNA in situ) PMID:14681479
- Smpd3: (TS23, RNA in situ) PMID:16829211; (TS22, RNA in situ) PMID:14681479
- Smpx: (TS22, RNA in situ) PMID:14681479
- Sms: (TS22, RNA in situ) PMID:14681479
- Snai1: (TS22, RNA in situ) PMID:14681479
- Snai2: (TS20, northern) PMID:16169709
- Snhg8: (TS22, RNA in situ) PMID:14681479
- Snw1 (SNW domain containing 1): (TS22, RNA in situ) PMID:14681479
- Snx10: (TS23, RNA in situ) PMID:16829211
- Sod1: (TS22, RNA in situ) PMID:14681479; (TS20, RNA in situ) PMID:17786570
- Sod2: (TS20, RNA in situ) PMID:21710439
- Sod3 (superoxide dismutase 3, extracellular): (TS20, RNA in situ) PMID:21156216
- Son: (TS22, RNA in situ) PMID:14681479
- Sorbs1: (TS23, RNA in situ) PMID:21267068
- Sord: (TS22, RNA in situ) PMID:14681479
- Sostdc1: (TS20, knock-in reporter) PMID:23994639
- Sox11: (TS22, RNA in situ) PMID:14681479
- Sox4: (TS22, RNA in situ) PMID:14681479
- Sox5: (TS22, RNA in situ) PMID:14681479
- Sox9: (TS22, RNA in situ) PMID:14681479; (TS23, RNA in situ) PMID:23088431; 3 more
- Spag5: (TS22, RNA in situ) PMID:14681479
- Spast: (TS22, RNA in situ) PMID:14681479
- Spdef: (TS22, RNA in situ) PMID:14681479
- Spi1: (TS22, RNA in situ) PMID:14681479
- Spire2: (TS23, RNA in situ) PMID:21267068
- Spp1 (secreted phosphoprotein 1): (TS23, RNA in situ) PMID:16829211
- Sprr1a: (TS22, RNA in situ) PMID:14681479
- Spry1: (TS22, RNA in situ) PMID:19384958
- Spry2: (TS22, RNA in situ) PMID:19384958
- Spry4: (TS20, knock-in reporter) PMID:29964027
- Sptlc2: (TS22, RNA in situ) PMID:14681479
- Srebf1: (TS22, RNA in situ) PMID:14681479
- Srgap3: (TS22, RNA in situ) PMID:14681479
- Srl: (TS23, RNA in situ) PMID:21267068
- Srm: (TS22, RNA in situ) PMID:14681479
- Srpk1: (TS22, RNA in situ) PMID:14681479
- Ssbp2: (TS23, RNA in situ) PMID:21267068
- Ssc5d: (TS22, RNA in situ) PMID:34150754; (TS23, RT-PCR) PMID:34150754; 1 more
- Sst: (TS22, RNA in situ) PMID:17953485; (TS22, RNA in situ) PMID:14681479
- St3gal1: (TS22, RNA in situ) PMID:14681479
- St6gal1 (beta galactoside alpha 2,6 sialyltransferase 1): (TS22, RNA in situ) PMID:14681479
- St6galnac4: (TS22, RNA in situ) PMID:14681479
- Stag1 (STAG1 cohesin complex component): (TS22, RNA in situ) PMID:14681479
- Stag2: (TS22, RNA in situ) PMID:14681479
- Stat3: (TS23, RNA in situ) PMID:21267068
- Stil: (TS22, RNA in situ) PMID:14681479
- Stk25: (TS22, RNA in situ) PMID:14681479
- Stk26: (TS22, RNA in situ) PMID:14681479
- Stk38: (TS22, RNA in situ) PMID:14681479
- Stmn3: (TS22, RNA in situ) PMID:14681479
- Stmn4: (TS22, RNA in situ) PMID:14681479
- Stra6: (TS20, RT-PCR) PMID:15944189; (TS20, RNA in situ) PMID:15944189
- Sucla2: (TS22, RNA in situ) PMID:14681479
- Suclg1: (TS22, RNA in situ) PMID:14681479
- Suclg2: (TS22, RNA in situ) PMID:14681479
- Sulf1: (TS22, RNA in situ) PMID:18213582; (TS22, RT-PCR) PMID:18213582
- Sulf2: (TS22, RT-PCR) PMID:18213582; (TS22, RNA in situ) PMID:18213582
- Sult2b1: (TS22, RNA in situ) PMID:14681479
- Suox: (TS22, RNA in situ) PMID:14681479
- Supt16: (TS22, RNA in situ) PMID:14681479
- Suv39h2: (TS22, RNA in situ) PMID:14681479
- Sv2a: (TS22, RNA in situ) PMID:14681479
- Sv2c (synaptic vesicle glycoprotein 2c): (TS22, RNA in situ) PMID:14681479
- Syncrip (synaptotagmin binding, cytoplasmic RNA interacting protein): (TS22, RNA in situ) PMID:14681479
- Syne1: (TS22, RNA in situ) PMID:14681479
- Syne2: (TS22, RNA in situ) PMID:14681479
- Synj1: (TS22, RNA in situ) PMID:14681479
- Syt1: (TS22, RNA in situ) PMID:14681479
- Syt10: (TS22, RNA in situ) PMID:14681479
- Syt11: (TS22, RNA in situ) PMID:14681479
- Syt13 (synaptotagmin XIII): (TS22, RNA in situ) PMID:14681479
- Syt2: (TS22, RNA in situ) PMID:14681479
- Syt3: (TS22, RNA in situ) PMID:14681479
- Syt4: (TS22, RNA in situ) PMID:14681479
- Syt6: (TS22, RNA in situ) PMID:17953485; (TS22, RNA in situ) PMID:14681479
- Syt7: (TS22, RNA in situ) PMID:14681479
- Tab2: (TS22, RNA in situ) PMID:14681479
- Tac1: (TS22, RNA in situ) PMID:17953485; (TS22, RNA in situ) PMID:14681479
- Tacr1: (TS22, RNA in situ) PMID:14681479
- Tacr3: (TS22, RNA in situ) PMID:14681479
- Taf1d (TATA-box binding protein associated factor, RNA polymerase I, D): (TS22, RNA in situ) PMID:14681479
- Taf3: (TS22, RNA in situ) PMID:14681479
- Taldo1: (TS22, RNA in situ) PMID:14681479
- Tap1: (TS22, RNA in situ) PMID:14681479
- Tars1: (TS22, RNA in situ) PMID:14681479
- Tbk1: (TS22, RNA in situ) PMID:14681479
- Tbr1: (TS22, RNA in situ) PMID:14681479
- Tbx15: (TS20, knock-in reporter) PMID:15652702; (TS20, RNA in situ) PMID:9693034; 1 more
- Tbx18: (TS20, RT-PCR) PMID:16059910
- Tbx2 (T-box 2): (TS20, RNA in situ) PMID:8853987; (TS20, RNA in situ) PMID:12413903
- Tbx20: (TS20, RT-PCR) PMID:16059910
- Tbx4: (TS21, RT-PCR) PMID:24347445; (TS21, RNA in situ) PMID:24347445; 3 more
- Tbx5: (TS22, RT-PCR) PMID:16894625; (TS21, RNA in situ) PMID:10101115; 1 more
- Tcaf2: (TS23, RNA in situ) PMID:21267068
- Tceal6: (TS23, RNA in situ) PMID:21267068
- Tcf12: (TS22, RNA in situ) PMID:14681479
- Tcf4: (TS22, RNA in situ) PMID:14681479
- Tcf7: (TS23, RNA in situ) PMID:16829211; (TS22, RNA in situ) PMID:14681479
- Tcf7l1: (TS22, RNA in situ) PMID:14681479
- Tcf7l2: (TS22, RNA in situ) PMID:17953485; (TS22, RNA in situ) PMID:14681479; 2 more
- Tead2: (TS25, RNA in situ) PMID:9502435
- Tecr: (TS22, RNA in situ) PMID:14681479
- Tenm1: (TS22, RNA in situ) PMID:14681479
- Tenm2 (teneurin transmembrane protein 2): (TS22, RNA in situ) PMID:14681479; (TS22, RNA in situ) PMID:17953485
- Tenm3: (TS22, RNA in situ) PMID:14681479
- Tenm4: (TS22, RT-PCR) PMID:15944189; (TS21, RT-PCR) PMID:15944189; 2 more
- Tesk2: (TS22, RNA in situ) PMID:14681479
- Tfap2a: (TS21, RNA in situ) PMID:7525178; (TS22, RNA in situ) PMID:7525178
- Tfap2b: (TS20, RNA in situ) PMID:21829553
- Tff3: (TS22, RNA in situ) PMID:14681479
- Tgds: (TS22, RNA in situ) PMID:14681479
- Tgfb1: (TS23, RNA in situ) PMID:16829211; (TS20, RT-PCR) PMID:1374351
- Tgfb2: (TS20, northern) PMID:7842167
- Tgfb3: (TS20, northern) PMID:7842167
- Tgfbr1 (transforming growth factor, beta receptor I): (TS22, RNA in situ) PMID:14681479
- Tgm2: (TS22, RNA in situ) PMID:14681479
- Tgm3 (transglutaminase 3, E polypeptide): (TS22, RNA in situ) PMID:14681479
- Tgtp1: (TS20, RT-PCR) PMID:15733672; (TS22, RNA in situ) PMID:14681479
- Tgtp2: (TS22, RNA in situ) PMID:14681479
- Thy1: (TS23, RNA in situ) PMID:16829211
- Tk1: (TS22, RNA in situ) PMID:14681479
- Tkt: (TS22, RNA in situ) PMID:14681479
- Tle1: (TS22, RNA in situ) PMID:14681479
- Tle2 (transducin-like enhancer of split 2): (TS22, RNA in situ) PMID:14681479
- Tle3: (TS22, RNA in situ) PMID:14681479
- Tle5: (TS22, RNA in situ) PMID:14681479
- Tm7sf3: (TS22, RNA in situ) PMID:14681479
- Tmeff1: (TS22, RNA in situ) PMID:14681479; (TS20, RNA in situ) PMID:11404089
- Tmem119: (TS23, RNA in situ) PMID:16829211
- Tmem204: (TS23, RNA in situ) PMID:20439428
- Tmem45a: (TS20, RT-PCR) PMID:15733672
- Tmod3: (TS22, RNA in situ) PMID:14681479
- Tmpo: (TS22, RNA in situ) PMID:14681479
- Tnmd: (TS21, RT-PCR) PMID:34150754; (TS23, RT-PCR) PMID:34150754; 1 more
- Tnni3: (TS22, RNA in situ) PMID:14681479
- Tnrc6a: (TS22, RNA in situ) PMID:14681479
- Tomm70a: (TS22, RNA in situ) PMID:14681479
- Top2a: (TS22, RNA in situ) PMID:14681479
- Tpi1: (TS22, RNA in situ) PMID:14681479
- Tppp3: (TS24, RNA in situ) PMID:19235716; (TS22, RNA in situ) PMID:19235716
- Traf4: (TS22, RNA in situ) PMID:14681479
- Trappc10: (TS22, RNA in situ) PMID:14681479
- Treh: (TS22, RNA in situ) PMID:14681479
- Trhr: (TS22, RNA in situ) PMID:14681479
- Trim25: (TS22, RNA in situ) PMID:14681479
- Trim9: (TS22, RNA in situ) PMID:14681479; (TS22, RNA in situ) PMID:17953485
- Trip13 (thyroid hormone receptor interactor 13): (TS22, RNA in situ) PMID:14681479
- Trit1: (TS22, RNA in situ) PMID:14681479
- Trp53bp2: (TS22, RNA in situ) PMID:14681479
- Trp53inp1: (TS22, RNA in situ) PMID:14681479
- Trpc6: (TS20, knock-in reporter) PMID:24194600
- Trps1: (TS21, northern) PMID:11285235; (TS27, northern) PMID:11285235; 1 more
- Tsc22d1: (TS22, RNA in situ) PMID:14681479
- Tshz2 (teashirt zinc finger family member 2): (TS20, RNA in situ) PMID:10704881
- Tspan4: (TS23, RNA in situ) PMID:21267068
- Tst: (TS22, RNA in situ) PMID:14681479
- Ttc3: (TS22, RNA in situ) PMID:14681479
- Tubb4a: (TS22, RNA in situ) PMID:14681479
- Tubg2: (TS22, immunohistochemistry) PMID:36574677
- Twf1: (TS22, RNA in situ) PMID:14681479
- Txndc12: (TS22, RNA in situ) PMID:14681479
- Txnip: (TS22, RNA in situ) PMID:14681479
- Tyms: (TS20, knock-in reporter) PMID:24194600; (TS22, RNA in situ) PMID:14681479
- Tyro3: (TS22, RNase protection) PMID:7857657
- Ubash3b (ubiquitin associated and SH3 domain containing, B): (TS23, RNA in situ) PMID:21267068
- Ube2g2: (TS22, RNA in situ) PMID:14681479
- Ube2i: (TS20, RNA in situ) PMID:11025202
- Ube2k: (TS22, RNA in situ) PMID:14681479
- Ube3b: (TS22, RNA in situ) PMID:14681479
- Ube3c: (TS22, RNA in situ) PMID:14681479; (TS20, knock-in reporter) PMID:24194600
- Ube4b: (TS22, RNA in situ) PMID:14681479
- Ubr4: (TS22, RNA in situ) PMID:14681479
- Uchl1: (TS22, RNA in situ) PMID:14681479
- Uck2: (TS22, RNA in situ) PMID:14681479
- Ugdh: (TS22, RNA in situ) PMID:14681479
- Ugt1a6a: (TS22, RNA in situ) PMID:14681479
- Ugt1a6b: (TS22, RNA in situ) PMID:14681479
- Ugt2b34: (TS22, RNA in situ) PMID:14681479
- Unc5b: (TS23, RNA in situ) PMID:16829211; (TS20, RNA in situ) PMID:12351186; 1 more
- Uncx: (TS22, RNA in situ) PMID:14681479
- Uox: (TS22, RNA in situ) PMID:14681479
- Uqcr10 (ubiquinol-cytochrome c reductase, complex III subunit X): (TS22, RNA in situ) PMID:14681479
- Uqcr11: (TS22, RNA in situ) PMID:14681479
- Uqcrc1 (ubiquinol-cytochrome c reductase core protein 1): (TS22, RNA in situ) PMID:14681479
- Uqcrc2: (TS22, RNA in situ) PMID:14681479
- Uqcrh: (TS22, RNA in situ) PMID:14681479
- Uqcrq: (TS22, RNA in situ) PMID:14681479
- Urod (uroporphyrinogen decarboxylase): (TS22, RNA in situ) PMID:14681479
- Uros: (TS22, RNA in situ) PMID:14681479
- Usp16: (TS22, RNA in situ) PMID:14681479
- Uxs1: (TS22, RNA in situ) PMID:14681479
- Vamp2: (TS22, RNA in situ) PMID:14681479
- Vangl2: (TS20, RNA in situ) PMID:23913870
- Vars1: (TS22, RNA in situ) PMID:14681479
- Vcan: (TS20, RNA in situ) PMID:33560225
- Vdac2: (TS22, RNA in situ) PMID:14681479
- Vdr: (TS23, RNA in situ) PMID:16829211; (TS22, RNA in situ) PMID:14681479
- Vim: (TS21, western) PMID:11514563; (TS22, RNA in situ) PMID:14681479
- Vps26b: (TS20, RNA in situ) PMID:16190980
- Vps26c: (TS22, RNA in situ) PMID:14681479
- Wapl: (TS22, RNA in situ) PMID:14681479
- Wars2: (TS22, RNA in situ) PMID:14681479
- Wif1 (Wnt inhibitory factor 1): (TS22, RNA in situ) PMID:14681479
- Wnk1: (TS22, RNA in situ) PMID:14681479
- Wnt10b: (TS22, RNA in situ) PMID:14681479
- Wnt11: (TS22, RNA in situ) PMID:14681479
- Wnt16: (TS22, RNA in situ) PMID:14681479
- Wnt5a: (TS22, northern) PMID:2279700; (TS22, RNA in situ) PMID:14681479; 2 more
- Wnt5b: (TS22, RNA in situ) PMID:14681479; (TS22, northern) PMID:2279700
- Wnt6: (TS22, RNA in situ) PMID:14681479
- Wnt8a: (TS22, RNA in situ) PMID:14681479
- Wnt9a: (TS20, RNA in situ) PMID:15371327; (TS22, RNA in situ) PMID:14681479
- Wt1: (TS22, RNA in situ) PMID:14681479; (TS20, RNA in situ) PMID:10349631
- Xpo1: (TS22, RNA in situ) PMID:14681479
- Yars1 (tyrosyl-tRNA synthetase 1): (TS22, RNA in situ) PMID:14681479
- Ywhae: (TS22, RNA in situ) PMID:14681479
- Ywhag: (TS22, RNA in situ) PMID:14681479
- Ywhah: (TS22, RNA in situ) PMID:14681479
- Zbtb16: (TS22, RNA in situ) PMID:14681479
- Zbtb20: (TS22, RNA in situ) PMID:17953485; (TS22, RNA in situ) PMID:14681479
- Zbtb7b (zinc finger and BTB domain containing 7B): (TS23, RNA in situ) PMID:21267068
- Zeb1: (TS22, RNA in situ) PMID:9389660
- Zeb2: (TS22, RNA in situ) PMID:14681479
- Zfand5: (TS22, RNA in situ) PMID:14681479
- Zfp157: (TS22, knock-in reporter) PMID:23315963
- Zfp185: (TS22, RNA in situ) PMID:34150754; (TS23, RT-PCR) PMID:34150754; 1 more
- Zfp358: (TS22, RNA in situ) PMID:14681479
- Zfp423: (TS22, RNA in situ) PMID:17953485; (TS22, RNA in situ) PMID:14681479
- Zfp503: (TS21, RNA in situ) PMID:18351672; (TS22, RNA in situ) PMID:14681479; 1 more
- Zfp516: (TS22, RNA in situ) PMID:14681479
- Zfp536 (zinc finger protein 536): (TS23, RNA in situ) PMID:21267068; (TS20, RNA in situ) PMID:19398580
- Zfp704: (TS22, knock-in reporter) PMID:17693064
- Zfp788: (TS22, RNA in situ) PMID:14681479
- Zfpm1: (TS22, RNA in situ) PMID:14681479
- Zhx3: (TS22, RNA in situ) PMID:14681479

Identifier: EMAPA:17412
Parent terms: is a limb
Child terms with annotated genes: arm (819); shoulder (751); hand (1055); forelimb joint (58); forelimb epithelium (56); forelimb skin (70); forelimb skeleton (558); forelimb musculature (194); forelimb mesenchyme (660); wrist (9); forelimb bone (537); forelimb nerve (7); forelimb tendon primordium (8); forelimb tendon (4)
